# acylpyruvate hydrolase activity

Organism: Xenopus laevis
Source: Gene Ontology annotations
Aspect: molecular function
Evidence codes: IEA electronic annotation

Catalysis of the reaction: a 3-acylpyruvate + H2O = a carboxylate + pyruvate.

Genes annotated directly (1):
- fahd1.L (fumarylacetoacetate hydrolase domain containing 1 L homeolog): enables, IEA

Identifier: GO:0047621
Parent terms: is a hydrolase activity, acting on carbon-carbon bonds, in ketonic substances
